Set: TG(18:2(9Z,12Z)/22:5(4Z,7Z,10Z,13Z,16Z)/20:4(5Z,8Z,11Z,14Z))
Species: Homo sapiens
Database: Harmonizome dataset HMDB Metabolites of Enzymes
Link: http://www.hmdb.ca/metabolites/HMDB52730
Set type: metabolite
Association: protein-metabolite associations by manual literature curation
Measurement: association by literature curation

Genes (34):
- LIPA (lipase A, lysosomal acid type)
- LIPG (lipase G, endothelial type)
- LIPF (lipase F, gastric type)
- PNLIP (pancreatic lipase)
- DGAT2 (diacylglycerol O-acyltransferase 2)
- CD36 (CD36 molecule (CD36 blood group))
- CES1 (carboxylesterase 1)
- DGAT1 (diacylglycerol O-acyltransferase 1)
- CPT1B (carnitine palmitoyltransferase 1B)
- APOA4 (apolipoprotein A4)
- APOA5 (apolipoprotein A5)
- MOGAT3 (monoacylglycerol O-acyltransferase 3)
- MTTP (microsomal triglyceride transfer protein)
- APOA1 (apolipoprotein A1)
- CPT2 (carnitine palmitoyltransferase 2)
- APOC3 (apolipoprotein C3)
- PNPLA3 (patatin like domain 3, 1-acylglycerol-3-phosphate O-acyltransferase)
- P4HB (prolyl 4-hydroxylase subunit beta)
- APOE (apolipoprotein E)
- LPL (lipoprotein lipase)
- MGLL (monoglyceride lipase)
- CPT1A (carnitine palmitoyltransferase 1A)
- LIPE (lipase E, hormone sensitive type)
- APOB (apolipoprotein B)
- CEL (carboxyl ester lipase)
- MOGAT2 (monoacylglycerol O-acyltransferase 2)
- SLC27A1 (solute carrier family 27 member 1)
- PLB1 (phospholipase B1)
- MOGAT1 (monoacylglycerol O-acyltransferase 1)
- PNLIPRP1 (pancreatic lipase related protein 1)
- PNPLA4 (patatin like domain 4, phospholipase and triacylglycerol lipase)
- LIPC (lipase C, hepatic type)
- CETP (cholesteryl ester transfer protein)
- PNLIPRP2 (pancreatic lipase related protein 2 (gene/pseudogene))
